Organism: Sus scrofa
Source: miEAA, miRBase Seed family mature

microRNAs (2):
- ssc-miR-148b-5p
- ssc-miR-148a-5p

microRNA set: AAGUUCU
